selenocysteine lyase activity
Bos taurus, Gene Ontology annotations

Catalysis of the reaction: L-selenocysteine + reduced acceptor = hydrogen selenide + L-alanine + acceptor.

Identifier: GO:0009000
Parent terms: is a carbon-sulfur lyase activity
Aspect: molecular function
Evidence codes: IEA electronic annotation; ISS sequence or structural similarity

Genes annotated directly (1):
- SCLY (selenocysteine lyase): enables, IEA; ISS
